Organism: Escherichia coli K-12
Source: Gene Ontology annotations
Aspect: molecular function
Evidence codes: IBA biological aspect of ancestor; IDA direct assay; IEA electronic annotation

Genes annotated directly (1):
- dcyD: enables, IDA PMID:11527960; IDA PMID:3908101; IEA; IBA

GO term: D-cysteine desulfhydrase activity
Catalysis of the reaction: D-cysteine + H2O = hydrogen sulfide + pyruvate + NH4+ + H+.
Identifier: GO:0019148
Parent terms: is a carbon-sulfur lyase activity
